labial sensory complex primordium
Drosophila melanogaster, Alliance of Genome Resources curated wild-type expression

A(n) primordium that develops into some embryonic labial sensory complex. It develops from some gnathal primordium.

Identifier: FBbt:00005545
Parent terms: is a developing embryonic structure; is a sensory nervous system primordium; is a dorsal ectoderm derivative; part of late extended germ band embryo; part of dorsal closure embryo

Genes expressed here (39):
- al (aristaless): (embryonic stage 11, RNA in situ); (embryonic stage 12, RNA in situ); 2 more
- amos (absent MD neurons and olfactory sensilla): (embryonic stage 12, RNA in situ); (embryonic stage 11, RNA in situ)
- ase (asense): (embryonic stage 12, RNA in situ); (embryonic stage 11, RNA in situ)
- B-H1 (BarH1): (embryonic stage 11, RNA in situ); (embryonic stage 12, RNA in situ)
- B-H2 (BarH2): (embryonic stage 11, RNA in situ); (embryonic stage 12, RNA in situ)
- Cap-D2 (CAP-D2 condensin subunit): (embryonic stage 12, RNA in situ); (embryonic stage 11, RNA in situ)
- cato (cousin of atonal): (embryonic stage 11, RNA in situ); (embryonic stage 12, RNA in situ)
- CG1273 (uncharacterized protein): (embryonic stage 11, RNA in situ); (embryonic stage 12, RNA in situ)
- CG14253 (uncharacterized protein): (embryonic stage 12, RNA in situ); (embryonic stage 11, RNA in situ)
- CG7920 (uncharacterized protein): (embryonic stage 12, RNA in situ); (embryonic stage 11, RNA in situ)
- cpo (couch potato): (embryonic stage 11, RNA in situ); (embryonic stage 12, RNA in situ)
- cyr (cypher): (embryonic stage 12, RNA in situ); (embryonic stage 11, RNA in situ)
- Dll (Distal-less): (embryonic stage 11, RNA in situ); (embryonic stage 12, RNA in situ)
- dnd (dead end): (embryonic stage 12, RNA in situ); (embryonic stage 11, RNA in situ)
- ems (empty spiracles): (embryonic stage 11, RNA in situ); (embryonic stage 12, RNA in situ)
- His2Av (Histone H2A variant): (embryonic stage 12, RNA in situ); (embryonic stage 11, RNA in situ)
- IFT46 (Intraflagellar transport 46): (embryonic stage 12, RNA in situ); (embryonic stage 11, RNA in situ)
- lbl (ladybird late): (embryonic stage 12, RNA in situ); (embryonic stage 11, RNA in situ)
- loco (locomotion defects): (embryonic stage 12, RNA in situ); (embryonic stage 11, RNA in situ)
- Mcm2 (Minichromosome maintenance 2): (embryonic stage 12, RNA in situ); (embryonic stage 11, RNA in situ)
- nAChRbeta3 (nicotinic Acetylcholine Receptor beta3): (embryonic stage 11, RNA in situ); (embryonic stage 12, RNA in situ)
- noc (no ocelli): (embryonic stage 11, RNA in situ); (embryonic stage 12, RNA in situ)
- oaf (out at first): (embryonic stage 11, RNA in situ); (embryonic stage 12, RNA in situ)
- Obp56a (Odorant-binding protein 56a): (embryonic stage 11, RNA in situ); (embryonic stage 12, RNA in situ)
- pdm2 (POU domain protein 2): (embryonic stage 10, RNA in situ); (embryonic stage 9, RNA in situ); 2 more
- pit (pitchoune): (embryonic stage 11, RNA in situ); (embryonic stage 12, RNA in situ)
- Poxn (Pox neuro): (embryonic stage 12, RNA in situ); (embryonic stage 11, RNA in situ)
- prd (paired): (embryonic stage 12, RNA in situ); (embryonic stage 11, RNA in situ)
- pros (prospero): (embryonic stage 11, RNA in situ); (embryonic stage 12, RNA in situ)
- qsm (quasimodo): (embryonic stage 11, RNA in situ); (embryonic stage 12, RNA in situ)
- qtc (quick-to-court): (embryonic stage 11, RNA in situ); (embryonic stage 12, RNA in situ)
- Rfx (Rfx): (embryonic stage 11, RNA in situ); (embryonic stage 12, RNA in situ)
- sens (senseless): (embryonic stage 11, RNA in situ); (embryonic stage 12, RNA in situ)
- seq (sequoia): (embryonic stage 12, RNA in situ); (embryonic stage 11, RNA in situ)
- shg (shotgun): (embryonic stage 10, RNA in situ); (embryonic stage 11, RNA in situ); 2 more
- Sox15 (Sox box protein 15): (embryonic stage 12, RNA in situ); (embryonic stage 11, RNA in situ)
- sv (shaven): (embryonic stage 12, RNA in situ); (embryonic stage 11, RNA in situ)
- Tdc1 (Tyrosine decarboxylase 1): (embryonic stage 11, RNA in situ); (embryonic stage 12, RNA in situ)
- Toll-6 (Toll-6): (embryonic stage 10, RNA in situ); (embryonic stage 9, RNA in situ)
